CG7368 (uncharacterized protein)
Drosophila melanogaster, GTRD 18.06

Method: at least one ChIP-seq meta-cluster of the factor in the promoter, -1000 to +100 bp from the transcription start site

Bound genes (3):
CG14100 eIF2Bbeta Ugalt
